mmu-miR-1195
Mus musculus, DIANA-TarBase v9

Targets supported by HITS-CLIP (19):
Akap1 Bzw1 Canx Cdc50a Crk Ddi2 Dhx8 Fnip1 Klf10 Lfng Nbeal2 Nrros Pkm Psap Rbm15b Rrm2 Rtraf Syvn1 Uqcc1
